photoreceptor cell morphogenesis
Danio rerio, Gene Ontology annotations

The process in which the structures of a photoreceptor cell are generated and organized. This process occurs while the initially relatively unspecialized cell is acquiring the specialized features of a photoreceptor cell, a sensory cell that reacts to the presence of light. An example of this is found in Drosophila melanogaster.

Identifier: GO:0008594
Parent terms: is a cell morphogenesis involved in neuron differentiation; part of photoreceptor cell development
Aspect: biological process
Evidence codes: IBA biological aspect of ancestor; IDA direct assay; IMP mutant phenotype; ISS sequence or structural similarity

Genes annotated directly (5):
- cfap418 (cilia and flagella associated protein 418): involved in, ISS; IBA
- ift122 (intraflagellar transport 122 homolog (Chlamydomonas)): acts upstream of or within, IMP PMID:27681595
- ift56 (intraflagellar transport 56): acts upstream of or within, IDA PMID:22718903
- llgl2 (LLGL scribble cell polarity complex component 2): acts upstream of or within, IMP PMID:31015218
- tmem216 (transmembrane protein 216): involved in, IMP PMID:32687549
